Relations of Homo sapiens GAR1 in MSigDB transcription factor motif sets, through Pathway Commons

GAR1 has its expression controlled by ELK1; GABPA; GABPB2; MYC.